ischemic colitis
Rattus norvegicus, Alliance of Genome Resources disease annotations

A colitis caused_by inadequate blood supply to the colon.

Identifier: DOID:0060181
Parent terms: is a colitis; is a vascular disease
Evidence codes: IEA electronic annotation

Associated genes (2):
- Vegfa (vascular endothelial growth factor A): marker via orthology, IEA based on VEGFA (Hsa)
- Serpine1 (serpin family E member 1): implicated via orthology, IEA based on SERPINE1 (Hsa)
